Organism: Homo sapiens
Source: MSigDB 2026.2.Hs, GO cellular component

Members (7):
HOOK1, HOOK2, HOOK3, FHIP2A, AKTIP, FHIP1B, FHIP1A

Set: GOCC_FHF_COMPLEX
FHF complex
Exact source: GO:0070695
